# Diabetic Neuralgia

Organism: Homo sapiens
Source: DisGeNET, all sources
Class: Disease or Syndrome

Score 0.3 or more (14):
TLR4, CASP3, CAT, CHRM2, GRM5, HGF, INSR, LEPR, MME, MMP2, MMP9, NTF3, SGK1, TGFB1

Score below 0.1, mostly text-mined (22):
GRIN2B, HCRT, HCN2, CXCR5, CAV1, CBS, JAK2, P2RX3, P2RX7, PRKAA1, PRKAA2, PRKAB1, CXCL12, SELL, STAT3, SYN2, TRPV1, CXCR4, TRPA1, CXCL13, TRPV4, CALHM1

UMLS: C0751074
